GO term: cholecystokinin receptor activity
Species: Homo sapiens
Database: Gene Ontology annotations
Description: Combining with cholecystokinin and transmitting the signal across the membrane by activating an associated G-protein to initiate a change in cell activity. Cholecystokinin can act as a neuropeptide or as a gastrointestinal hormone.
Identifier: GO:0004951
Synonyms: CCK receptor activity
Parent terms: is a G protein-coupled peptide receptor activity
Aspect: molecular function
Evidence codes: IBA biological aspect of ancestor; IDA direct assay; IEA electronic annotation; TAS traceable author statement

Genes annotated directly (2):
- CCKBR (cholecystokinin B receptor): enables, IDA PMID:7681836; IBA
- CCKAR (cholecystokinin A receptor): enables, TAS PMID:8343165; IDA PMID:8503909; IEA; IBA
